GO0007610 behavior
Homo sapiens, miEAA, miRWalk GO mature

microRNAs (24):
- hsa-let-7a-5p
- hsa-miR-106b-5p
- hsa-miR-124-3p
- hsa-miR-128-3p
- hsa-miR-140-3p
- hsa-miR-142-3p
- hsa-miR-145-5p
- hsa-miR-148b-3p
- hsa-miR-16-5p
- hsa-miR-192-5p
- hsa-miR-193b-3p
- hsa-miR-21-5p
- hsa-miR-215-5p
- hsa-miR-218-5p
- hsa-miR-22-3p
- hsa-miR-224-5p
- hsa-miR-25-3p
- hsa-miR-30c-5p
- hsa-miR-335-5p
- hsa-miR-34a-5p
- hsa-miR-375-3p
- hsa-miR-7-5p
- hsa-miR-9-5p
- hsa-miR-99b-5p
